autosomal dominant dyskeratosis congenita 1
Homo sapiens, Alliance of Genome Resources disease annotations

A dyskeratosis congenita that has material basis in an autosomal dominant mutation of the TERC gene on chromosome 3q26.2.

Identifier: DOID:0070014
Synonyms: DKCA1; Dyskeratosis Congenita, Scoggins Type
Parent terms: is a Autosomal Dominant Dyskeratosis Congenita
Evidence codes: IAGP association of genotype and phenotype

Associated genes (1):
- TERC (telomerase RNA component): implicated, IAGP
